TEKT3 (Homo sapiens): relations recorded in curated interaction databases

TEKT3 interacts with AJUBA (IntAct/BioGRID) [PMID 32296183]; ARID5A (IntAct/BioGRID) [PMID 32296183]; ASPG (IntAct/BioGRID) [PMID 32296183]; ATN1 (IntAct/BioGRID) [PMID 32296183]; CALCOCO2 (IntAct/BioGRID) [PMID 25416956, 31515488]; CLUH (IntAct/BioGRID) [PMID 28514442, 33961781]; CNOT2 (IntAct/BioGRID) [PMID 32296183]; DDI1 (IntAct/BioGRID) [PMID 32296183]; GORASP2 (IntAct/BioGRID) [PMID 21516116, 25416956]; HNRNPH1 (IntAct/BioGRID) [PMID 32296183]; IKZF3 (IntAct/BioGRID) [PMID 32296183]; INSC (IntAct/BioGRID) [PMID 32296183]; KRT34 (IntAct/BioGRID) [PMID 32296183]; KRTAP15-1 (IntAct/BioGRID) [PMID 32296183]; KRTAP19-5 (IntAct/BioGRID) [PMID 32296183]; KRTAP26-1 (IntAct/BioGRID) [PMID 32296183]; KRTAP3-1 (IntAct/BioGRID) [PMID 32296183]; KRTAP6-1 (IntAct/BioGRID) [PMID 32296183]; KRTAP6-2 (IntAct/BioGRID) [PMID 32296183]; KRTAP8-1 (IntAct/BioGRID) [PMID 32296183]; LASP1 (IntAct/BioGRID) [PMID 32296183]; LIMD1 (IntAct/BioGRID) [PMID 28514442, 33961781]; LMO2 (IntAct/BioGRID) [PMID 32296183]; METTL27 (IntAct/BioGRID) [PMID 32296183]; OIP5 (IntAct/BioGRID) [PMID 32296183].
TEKT3 interacts with PITRM1 (IntAct/BioGRID) [PMID 28514442, 33961781]; PLAGL2 (IntAct/BioGRID) [PMID 32296183]; PLEKHG4 (IntAct/BioGRID) [PMID 32296183]; PRRC2A (IntAct/BioGRID) [PMID 28514442]; RAMAC (IntAct/BioGRID) [PMID 32296183]; RFX6 (IntAct/BioGRID) [PMID 32296183]; SAXO5 (IntAct/BioGRID) [PMID 32296183]; SPAG8 (IntAct/BioGRID) [PMID 32296183]; TNS2 (IntAct/BioGRID) [PMID 32296183]; TRAF2 (IntAct/BioGRID) [PMID 25416956, 32296183]; TRIB3 (IntAct/BioGRID) [PMID 32296183]; TYSND1 (IntAct/BioGRID) [PMID 28514442, 33961781]; WWOX (IntAct/BioGRID) [PMID 32296183]; ZNF703 (IntAct/BioGRID) [PMID 28514442, 33961781].